Disease: Acute myeloid leukemia with t(6;9)(p23;q34)
Species: Homo sapiens
Database: Orphanet rare diseases and associated genes
Description: A rare subtype of acute myeloid leukemia with recurrent genetic abnormalities characterized by clonal proliferation of poorly differentiated myeloid blasts in the bone marrow, blood, or other tissues in patients who present the t(6;9)(p23;q34) translocation. Frequently associated with multilineage bone marrow dysplasia, it usually presents with anemia, thrombocytopenia (often pancytopenia), and other nonspecific symptoms related to ineffective hematopoesis (fatigue, bleeding and bruising, recurrent infections, bone pain) and/or extramedullary site involvement (gingivitis, splenomegaly). Basophilia, as well as poor response to chemotherapy, has been reported.
Identifier: ORPHA:402014
Parent terms: is a Acute myeloid leukemia with recurrent genetic anomaly

Associated genes (2):
- DEK (DEK proto-oncogene): part of a fusion gene, PMID:19357394
- NUP214 (nucleoporin 214): part of a fusion gene, PMID:19357394
